Phenotype: axial mesoderm formation
Species: Danio rerio
Database: ZFIN single-gene phenotypes, by affected structure or process
Description: The process that gives rise to the axial mesoderm. This process pertains to the initial formation of the structure from unspecified parts.
Identifier: GO:0048320
Parent terms: is a mesoderm formation; part of axial mesoderm morphogenesis
Child terms with annotated genes: axial mesodermal cell differentiation (2)
Aspect: biological process

Genes whose perturbation gives this phenotype (1):
- vsx1 (visual system homeobox 1 homolog, chx10-like): (process quality) WT + MO2-vsx1 ZDB-PUB-140123-18

Further genes annotated to more specific terms (2):
foxh1 tcf7l1a
